# CARKD

Organism: Homo sapiens
Source: Enrichr library BioPlex 2017
Set type: proteins that physically interact with the named protein or belong to its complex
Resource: http://bioplex.hms.harvard.edu/

Genes (11):
BCL6, CYB5D2, FGL1, HLA-A, KDELR3, LINGO2, MKLN1, NEBL, PHEX, PPT2, SLC25A30
